Regulation Of Beta-Cell Development R-HSA-186712
Homo sapiens, Enrichr library Reactome 2022

Set type: genes taking part in a curated pathway
Resource: https://reactome.org/download-data

Genes (41):
- MAFA (MAF bZIP transcription factor A)
- SLC2A2 (solute carrier family 2 member 2)
- NOTCH1 (notch receptor 1)
- IAPP (islet amyloid polypeptide)
- PAX4 (paired box 4)
- MAML2 (mastermind like transcriptional coactivator 2)
- HNF1B (HNF1 homeobox B)
- INSM1 (INSM transcriptional repressor 1)
- GATD3 (glutamine amidotransferase class 1 domain containing 3)
- MAMLD1 (mastermind like domain containing 1)
- KAT2A (lysine acetyltransferase 2A)
- NEUROG3 (neurogenin 3)
- CREBBP (CREB binding lysine acetyltransferase)
- KAT2B (lysine acetyltransferase 2B)
- PAX6 (paired box 6)
- SNW1 (SNW domain containing 1)
- INS (insulin)
- AKT2 (AKT serine/threonine kinase 2)
- NKX2-2 (NK2 homeobox 2)
- PDHX (pyruvate dehydrogenase complex component X)
- MAP4K2 (mitogen-activated protein kinase kinase kinase kinase 2)
- FOXA2 (forkhead box A2)
- MAML1 (mastermind like transcriptional coactivator 1)
- MAML3 (mastermind like transcriptional coactivator 3)
- PKLR (pyruvate kinase L/R)
- PTF1A (pancreas associated transcription factor 1a)
- FOXA3 (forkhead box A3)
- RBPJ (recombination signal binding protein for immunoglobulin kappa J region)
- HNF4G (hepatocyte nuclear factor 4 gamma)
- EP300 (EP300 lysine acetyltransferase)
- NR5A2 (nuclear receptor subfamily 5 group A member 2)
- FOXO1 (forkhead box O1)
- ONECUT1 (one cut homeobox 1)
- AKT1 (AKT serine/threonine kinase 1)
- AKT3 (AKT serine/threonine kinase 3)
- ONECUT3 (one cut homeobox 3)
- HNF1A (HNF1 homeobox A)
- NKX6-1 (NK6 homeobox 1)
- RFX6 (regulatory factor X6)
- FGF10 (fibroblast growth factor 10)
- NEUROD1 (neuronal differentiation 1)
